Gene set: Abnormal Long Bone Epiphysis Morphology MP:0000131
Species: Mus musculus
Database: Enrichr library MGI Mammalian Phenotype Level 4 2024
Set type: genes associated with a phenotype
Resource: http://www.informatics.jax.org/

Genes (22):
Bgn Cav1 Cdkn1c Col2a1 Fgfr2 Fos Fosl2 Gdf5 Hapln1 Hells Hspg2 Kl Ncdn Nlrp3 Runx2 Slc10a7 Slc26a2 Slc30a5 Slc37a4 Sumf1 Tnfrsf11b Trip11
